# BRSK1 (BR serine/threonine kinase 1)

Organism: Homo sapiens
Source: KEA3, Cheng.PPI library
Content: binding partners compiled by Cheng and colleagues

Interacting proteins (5):
CDC25B, CDC25C, HSD17B7, HSPA1A, WEE1
